Organism: Rattus norvegicus
Source: miEAA, miRWalk GO mature

microRNAs (2):
rno-miR-9a-5p, rno-miR-145-5p

microRNA set: GO0035065 regulation of histone acetylation
